Organism: Caenorhabditis elegans
Source: WormEnrichr library Phenotypes WormBase 2018
Set type: genes associated with a phenotype

Genes (13):
- tba-1 (Tubulin alpha chain)
- rps-19 (Small ribosomal subunit protein eS19)
- dbl-1 (Protein dbl-1)
- nra-2 (Nicalin)
- add-1 (Adducin-related protein 1;Class II aldolase/adducin N-terminal domain-containing protein)
- unc-7 (Innexin;Innexin unc-7)
- unc-43 (Calcium/calmodulin-dependent protein kinase II association-domain domain-containing protein;Calcium/calmodulin-dependent protein kinase type II)
- nra-4 (Nicotinic receptor-associated protein 4)
- hlb-1 (Liprin-beta homolog)
- eat-6 (Sodium/potassium-transporting ATPase subunit alpha)
- sng-1 (Synaptogyrin homolog 1)
- clec-38 (C-type lectin domain-containing protein 38)
- M03B6.4 (uncharacterized protein)

Set: postsynaptic region morphology variant WBPhenotype:0001685
